Water-Electrolyte Imbalance
Homo sapiens, Harmonizome dataset CTD Gene-Disease Associations

Link: http://ctdbase.org/detail.go?type=disease&acc=MESH:D014883
Set type: disease
Association: gene-disease associations by manual literature curation
Measurement: association by literature curation

Genes (11):
- SLC20A1 (solute carrier family 20 member 1)
- SOD2 (superoxide dismutase 2)
- VDR (vitamin D receptor)
- EGR1 (early growth response 1)
- KLK1 (kallikrein 1)
- ABCB1 (ATP binding cassette subfamily B member 1)
- TNF (tumor necrosis factor)
- BUB3 (BUB3 mitotic checkpoint protein)
- GSTM1 (glutathione S-transferase mu 1)
- CCL2 (C-C motif chemokine ligand 2)
- THBS1 (thrombospondin 1)
